dopamine transport
Homo sapiens, Harmonizome dataset GO Biological Process Annotations 2023

The directed movement of dopamine into, out of or within a cell, or between cells, by means of some agent such as a transporter or pore. Dopamine is a catecholamine neurotransmitter and a metabolic precursor of noradrenaline and adrenaline. (Gene Ontology, GO_0015872)

Link: http://amigo.geneontology.org/amigo/term/GO_0015872
Set type: biological process
Association: gene-biological process associations from curated gene annotations
Measurement: association by literature curation

Genes (10):
KPNA4, MAPK15, SLC18A2, SLC22A1, SLC22A2, SLC22A3, SLC29A3, SLC29A4, SLC6A3, TGM2
